negative regulation of activation of membrane attack complex
Sus scrofa, Gene Ontology annotations

Any process that stops, prevents, or reduces the frequency, rate or extent of the activation of the membrane attack complex components of the complement cascade.

Identifier: GO:0001971
Synonyms: down regulation of activation of membrane attack complex; down-regulation of activation of membrane attack complex; downregulation of activation of membrane attack complex; negative regulation of activation of MAC; negative regulation of MAC assembly; negative regulation of MAC formation
Parent terms: is a regulation of activation of membrane attack complex; is a negative regulation of complement activation
Regulates: negatively regulates activation of membrane attack complex
Aspect: biological process
Evidence codes: IBA biological aspect of ancestor; IEA electronic annotation; ISS sequence or structural similarity

Genes annotated directly (2):
- CD59 (CD59 molecule): involved in, ISS; IBA
- CLU (clusterin): involved in, IEA; ISS
